Organism: Sus scrofa
Source: Gene Ontology annotations
Aspect: molecular function
Evidence codes: IEA electronic annotation

Genes annotated directly (2):
- SLC16A12 (solute carrier family 16 member 12): enables, IEA
- SLC16A9 (solute carrier family 16 member 9): enables, IEA

Further genes annotated to more specific terms (1):
- SLC6A8 (solute carrier family 6 member 8)

GO term: creatine transmembrane transporter activity
Enables the transfer of creatine from one side of a membrane to the other. Creatine is a compound synthesized from the amino acids arginine, glycine, and methionine that occurs in muscle.
Identifier: GO:0005308
Parent terms: is a monocarboxylic acid transmembrane transporter activity; is a modified amino acid transmembrane transporter activity
Child terms with annotated genes: creatine:sodium symporter activity (1)
